indoleamine 2,3-dioxygenase activity
Gallus gallus, Gene Ontology annotations

Catalysis of the reaction: D-tryptophan + O2 = N-formyl-D-kynurenine.

Identifier: GO:0033754
Parent terms: is a oxidoreductase activity, acting on single donors with incorporation of molecular oxygen, incorporation of two atoms of oxygen
Aspect: molecular function
Evidence codes: IBA biological aspect of ancestor

Genes annotated directly (1):
- IDO2 (indoleamine 2,3-dioxygenase 2): enables, IBA
